GO term: hydrogen peroxide catabolic process
Species: Mus musculus
Database: Gene Ontology annotations
Description: The chemical reactions and pathways resulting in the breakdown of hydrogen peroxide (H2O2).
Identifier: GO:0042744
Synonyms: H2O2 catabolic process; hydrogen peroxide breakdown; hydrogen peroxide catabolism; hydrogen peroxide degradation
Parent terms: is a catabolic process; is a hydrogen peroxide metabolic process
Aspect: biological process
Evidence codes: IBA biological aspect of ancestor; IDA direct assay; IEA electronic annotation; IMP mutant phenotype; ISO sequence orthology; ISS sequence or structural similarity

Genes annotated directly (14):
- Apoa4 (apolipoprotein A-IV): involved in, IEA; ISO
- Cat (catalase): acts upstream of or within, IDA PMID:10617683; IMP PMID:15178682; IDA PMID:17275685; IMP PMID:642030; 1 more | involved in, IEA; IBA; ISO
- Gpx1 (glutathione peroxidase 1): acts upstream of or within, IMP (occurs in liver) PMID:10754271; IMP (occurs in brain) PMID:10915565; IMP (occurs in liver) PMID:11545230; IMP PMID:15182862; 2 more | involved in, IBA; IEA; ISO
- Gpx3 (glutathione peroxidase 3): acts upstream of or within, IDA PMID:10617683 | involved in, IBA
- Mpo (myeloperoxidase): acts upstream of or within, IDA (occurs in neutrophil) PMID:10085024; IMP (occurs in neutrophil) PMID:10085024; ISO | involved in, IEA; ISO
- Prdx1 (peroxiredoxin 1): acts upstream of or within, ISO | involved in, IBA; ISO
- Prdx2 (peroxiredoxin 2): acts upstream of or within, IMP PMID:15902258 | involved in, IBA
- Prdx3 (peroxiredoxin 3): acts upstream of or within, ISO PMID:7751935 | involved in, IBA; ISO
- Prdx4 (peroxiredoxin 4): involved in, IBA
- Prdx5 (peroxiredoxin 5): involved in, IBA; ISO; ISS PMID:10514471
- Prdx6 (peroxiredoxin 6): involved in, ISO
- Prdx6b (peroxiredoxin 6B): involved in, ISO
- Pxdn (peroxidasin): involved in, ISS; IEA; ISO
- Txnrd1 (thioredoxin reductase 1): involved in, ISO
